microRNA set: negative regulation of retrograde protein transport ER to cytosol
Species: Homo sapiens
Database: miEAA, miRPathDB GO Biological process mature

microRNAs (2):
hsa-miR-125a-5p, hsa-miR-221-3p
